serine-type peptidase complex
Rattus norvegicus, Gene Ontology annotations

A protein complex which is capable of serine-type peptidase activity.

Identifier: GO:1905286
Parent terms: is a peptidase complex
Child terms with annotated genes: serine-type endopeptidase complex (26)
Aspect: cellular component
Evidence codes: IEA electronic annotation; ISO sequence orthology

Genes annotated directly (2):
- F3 (coagulation factor III, tissue factor): part of, ISO
- F7 (coagulation factor VII): part of, IEA; ISO

Further genes annotated to more specific terms (24):
Cfi, Proc, F2, Spcs2, Cfh, Htra2, Masp2, Sec11c, Mbl2, Arxes2, Plaur, Thbd, Spcs3, Immp1l, Spcs1, Plau, Arxes1, F10, Immp2l, Masp1, Sec11a, F11, C3, Fcnb
